Disease: chronic enteropathy associated with SLCO2A1 gene
Species: Homo sapiens
Database: GenCC gene-disease validity submissions
Identifier: MONDO:0018766

Genes (1):
- SLCO2A1 (solute carrier organic anion transporter family member 2A1): supportive (autosomal recessive, Orphanet) PMID:26539716
